# testis (part 1 of 4)

Organism: Sus scrofa
Source: TISSUES (Jensen lab), experiments channel; confidence from 1 to 5
Aspect: BrendaTissueOBO

A typically paired male reproductive gland that produces sperm and that in most mammals is contained within the scrotum at sexual maturity.

Genes annotated directly (9):
- COL6A1 (collagen type VI alpha 1 chain): confidence 3, Array | confidence 0, FAANG
- ERICH2 (glutamate rich 2): confidence 0, Array | confidence 3, FAANG
- GLI4 (GLI family zinc finger 4): confidence 1, Array; FAANG | confidence 0, Array; FAANG
- LOC100519675 (large ribosomal subunit protein eL33): confidence 3, Array | confidence 0, FAANG
- LOC100520401 (CDGSH iron-sulfur domain-containing protein 1): confidence 0, Array | confidence 3, FAANG
- LOC100621389-5: confidence 3, Array | confidence 0, FAANG
- RPL17-C18orf32: confidence 0, Array | confidence 3, FAANG
- TECPR2 (tectonin beta-propeller repeat containing 2): confidence 1, FAANG; Array
- ZNF454 (zinc finger protein 454): confidence 1, FAANG | confidence 0, FAANG

Genes annotated directly: confidence 0, FAANG (461):
A0A286ZNZ8_PIG, A0A286ZTM7_PIG, A0A287A6E7_PIG, A0A287ALJ8_PIG, A0A287AT62_PIG, A0A287AWH9_PIG, A0A480RQR3_PIG, A0A5G2QCW6_PIG, A0A5G2QS78_PIG, A0A5G2QZ07_PIG, A0A5G2R996_PIG, ABCB4, ABCD3, ABLIM3, ABTB2, ACCS, ACHE, ACOT12, ACTL8, ADIRF, AFAP1L1, AFF1, AGXT2, AHSP, AK3,
AK6, ALDH3A1, ALDH3B1, ANKDD1B, ANKRD1, ANKRD24, ANO3, AP5B1, APBA3, AREG, ARFGAP2, ARHGAP26, ARHGAP9, ARHGEF18, ARMC5, ARRDC2, ARSK, ATG10, ATM, ATP2A1, ATP6V0A1, B3GALT4, BANF1, BBS9, BCL2A1,
BCL2L15, BEST2, BMAL1, BORCS8, BRF2, C14orf28, C1QTNF4, C4BPA, C4orf19, C9orf85, CACNB4, CALML4, CAPSL, CASTOR2, CBARP, CCDC57, CCDC88B, CCDC91, CCND1, CCP110, CD6, CD96, CDC42EP1, CDC42EP2, CDH1,
CDHR2, CDK5R2, CEL, CEND1, CEP19, CEPT1, CERCAM, CHRNB3, CLCA4, CLEC4G, CLPS, CMTM7, CMTM8, CNGA4, COL1A1, COLGALT1, COX6A2, CPM, CRISP3, CRTC1, CTBS, CWH43, CXCL9, CYB5R5, CYP1B1,
CYSLTR2, DBF4B, DBN1, DCUN1D2, DDB2, DEPDC4, DMAC1, DMRT2, DNASE2, DND1, DNMT3A, DOHH, DUSP14, DUSP6, EBPL, ECSCR, EDEM1, EFEMP2, EIF2AK4, ELFN1, EMC7, EML6, ENO2, ENPEP, ENPP6,
EPB41L4A, EPHA3, EPM2AIP1, ERAP1, ERCC5, ESRRA, ESYT3, EVA1A, EVA1C, F1RKN1_PIG, F1SA35_PIG, F1SMQ1_PIG, FAAP100, FAAP24, FADD, FADS3, FAM111A, FAM167B, FAM193B, FASTKD5, FCER1A, FHOD1, FLI1, FLT4, FMO4,
FOCAD, FOSL2, FOXJ2, FOXP1, GABRA5, GABRB1, GAPT, GDA, GDF5, GEMIN7, GGCT, GLB1, GLRX, GMIP, GPHA2, GPR137C, GRM8, GTSE1, HACD1, HES1, HEXB, HHATL, HIC1, HOGA1, HOMER1,
HOMER3, HOOK2, HPCA, HS3ST1, I3L9K8_PIG, I3LCT9_PIG, I3LEF0_PIG, I3LMR4_PIG, I3LSZ9_PIG, IBA57, ICE1-2, IDNK, IL1R2, IL6R, INSR, IPPK, IQGAP3, IRX4, ITPR1, JAKMIP2, KCNAB3, KCNK2, KCNN2, KDM2B, KLF15,
KLHDC8B, LEFTY2, LHFPL6, LIN28B, LMO1, LMO2, LMOD2, LOC100513976, LOC100514323, LOC100515602, LOC100516417, LOC100517161, LOC100517850, LOC100518860, LOC100519098, LOC100519130, LOC100520248, LOC100522849, LOC100523526, LOC100523964, LOC100524609, LOC100525099, LOC100621389-4, LOC100623742, LOC100625711,
LOC100626247, LOC100626988, LOC100627632, LOC100736865, LOC100737821, LOC100737941, LOC100738508, LOC100738906, LOC100739087, LOC100739663, LOC102164731, LOC102166225, LOC102166958, LOC110255283, LOC110255353, LOC110259374, LOC396905, LOC397380, LPAR2, LPXN, LRP5, LRRC14, MAN2A1, MAP3K10, MAP4,
MARCO, MAST3, MAT1A, MATK, MCF2L, MCHR2, MCOLN3, MCT7, MDP1, METTL15, MFSD12, MLIP, MMRN2, MOCS2, MOGS, MPND, MPV17L, MRI1, MT3, MUC1, MUS81, MXD3, MYH3, MYH8, MYO1C,
MYOT, NANOS3, NAPEPLD, NAT9, NBEA, NDUFC2, NETO2, NFIA, NFIX, NMB, NOL9, NOTCH3, NPHS1, NR1H3, NRTN, NSG1, NUMB, NUP160, OCEL1, OOEP, OPRL1, PALLD, PALM, PARP9, PATE2,
PCDHGB5, PDE4C, PDLIM4, PELI1, PIGE-108A11.3, PIGS, PIK3R2, PIM3, PIWIL3, PLA2G2A, PLA2G4D, PLEKHA7, PLEKHD1, PLPPR3, PLXNA2, POLR1G, PRAM1, PRDM16, PRDM7, PRMT3, PRMT8, PROKR1, PRR11, PRRG4, PRSS41,
PRSS48, PSD2, PTH, PTI, PTPN6, PURG, PWWP2B, QTRT1, R3HDM4, RAB33B, RAB3A, RAD9A, RALGAPA2, RASSF7, RCN3, RCOR2, REXO4, RGMB, RIN2, RLN3, RMND5B, RNF227, RPS6KA4, RPS6KB2, RSPH4A,
S100A4, S1PR1, SAMHD1, SATB2, SCARF1, SDCBP2, SDHAF3, SELENOI, SERINC5, SERPINI1, SIK2, SLC17A6, SLC25A23, SLC27A1, SLC35E1, SLC36A2, SLC37A3, SLC38A3, SLC4A5, SLC6A13, SLC7A11, SLN, SMG8, SMIM24, SMOC2,
SNAP25, SNAP47, SNCG, SNX32, SOAT2, SOCS1, SPAG11, SPIC, SPINK7, SPIRE1, SPTBN1, SRGAP3, SRP14, ST8SIA5, STARD4, STX10, SV2C, SWAP70, SYS1, TBC1D24, TEAD2, TESC, TF, TF-2, TGFBI,
TGM1, TICAM2, TM7SF2, TMC2, TMC4, TMED1, TMEM126A, TMEM17, TMEM38A, TMEM92, TOMM40L, TONSL, TP53I11, TPCN2, TPD52L1, TRAF6, TSHB, TSPAN12, TSPAN4, TYK2, UBE2D3, UBE3D, UMODL1, UNC5C, UTP15,
VMAC, VPS50, VWA8, WDR83, XTBD1, ZBTB34, ZBTB40, ZFP42, ZFR2, ZFYVE16, ZGLP1, ZNF112, ZNF12, ZNF236, ZNF300, ZNF311, ZNF316, ZNF317, ZNF333, ZNF341, ZNF383, ZNF408, ZNF461, ZNF470, ZNF510,
ZNF554, ZNF566, ZNF569, ZNF614, ZNF691, ZNF791, ZNF84, ZNF879, ZNRD2, ZSCAN2, ZSWIM4

Genes annotated directly: confidence 1, Array | confidence 0, FAANG (1088):
A0A287AE08_PIG A0A287B8J8_PIG A0A287BHN8_PIG A0A5G2QED1_PIG A0A5G2R0P8_PIG A0A5G2R6Z1_PIG AAAS AAK1 ABCA5 ABCA7 ABCB5 ABCC5 ABHD1 ABHD18 ABHD6 ABL2 ABTB1 ACAD10 ACKR2 ACKR3 ACOX2 ACOX3 ACSS2 ACSS3 ACTN1
ACVR1 ACVR2A ACVRL1 ADAM19 ADAM28 ADAMTS15 ADAMTS20 ADAMTS6 ADAMTSL4 ADAP2 ADAR ADARB1 ADCY1 ADGRB3 ADGRD1 ADGRF5 ADHFE1 ADPRH AEBP1 AFG2B AGAP2 AGL AGO4 AGTR1 AHNAK
AIF1 AIMP2 AKAP7 AKAP9 ALCAM ALDH16A1 ALDH1A3 ALDH1L2 ALDH4A1 ALG6 ALKBH2 ALKBH8 ALPL ALS2 AMPH ANGPT2 ANGPTL2 ANKH ANKRD13C ANKRD44 ANKS3 ANKZF1 AOPEP AP1G2 AP4E1
AP4S1 AP5S1 APBB2 APEH APLP1 APOBEC3B AQP9 ARHGAP17 ARHGAP28 ARHGAP30 ARHGAP39 ARHGEF15 ARHGEF25 ARHGEF26 ARHGEF40 ARL10 ARRB1 ARSJ ASAP1 ASB13 ASF1A ASPHD2 ASXL1 ATG9B ATP10D
ATP2B4 ATP5MF ATP8B2 ATXN7 AXIN2 B3GAT2 B4GALNT2 B4GALT3 BACH1 BBS12 BCAT1 BCDIN3D BDH2 BDP1 BEND4 BHLHE40 BICC1 BICDL1 BIN1 BLNK BMP4 BMP7 BOC BPHL BST1
BTBD8 C12H17orf75 C14H12orf43 C15orf39 C16orf58 C18orf25 C18orf63 C19orf12 C1orf131 C1orf198 C1orf210 C1QTNF2 C2 C2orf72 C5orf30 C7 C7orf25 CA13 CACNB2 CADM4 CAMK2G CAMK2N1 CAMKK1 CAMTA2 CAP2
CAPN5 CARS2 CASP10 CASP3 CASP9 CAVIN2 CBX4 CC2D1B CC2D2A CCDC102A CCDC88C CCDC93 CCL19 CCL24 CCL5 CCN5 CCNJL CD109 CD1D CD300LG CD302 CD4 CD53 CD68 CD72
CD93 CDCP1 CDH13 CDH16 CDH22 CDH23 CDK10 CDK14 CDK18 CDK6 CDON CDPF1 CENPM CEP68 CERS6 CGNL1 CH25H CHD1L CHD7 CHEK1 CHN2 CHODL CHRNB1 CHST11 CHST15
CIAO1 CLASRP CLCN1 CLCN6 CLDN3 CLEC11A CLEC2B CLEC2D CLEC7A CLIP3 CLMP CLSPN CNIH1 CNPY3 CNST CNTN3 CNTN5 COBLL1 COL14A1 COL18A1 COMMD4 COMMD6 CORO2B COX15 COX18
CP CPA4 CPE CPEB1 CPLX1 CPNE4 CPNE5 CPXM1 CRADD CRISPLD1 CROT CRTAC1 CRTC3 CSGALNACT2 CSMD1 CSRP2 CTNNBIP1 CTNS CTSO CWF19L1 CXADR CYP4V2 CYSRT1 DACH1 DACT1
DCLRE1B DCPS DCTD DDX10 DDX31 DDX51 DEF8 DENND4C DENND6A DEPP1 DHCR7 DHTKD1 DHX37 DIPK1A DIXDC1 DMRTA2 DMXL1 DNAH9 DNHD1 DNMBP DOCK7 DPP6 DPP9 DPT DPYD
DSG2 DTX4 DUSP5 DYSF DZIP3 ECM1 EEF2K EEF2KMT EGFL8 EHHADH EIF2AK2 EIF2AK3 ELAC1 ELAPOR2 ELOVL1 EMCN EMILIN1 EML3 EML5 ENC1 ENOSF1 ENPP4 ENTREP2 EPC2 EPG5
EPHA7 ERCC6 ERCC6L2 ERG ERI2 ERN1 ESYT1 ETS1 ETS2 EXO1 EXOC3L1 EXOSC4 EXOSC6 FAM114A1 FAM117B FAM13C FAM174B FAM53C FAM81A FAXDC2 FBLN1 FBLN2 FBLN5 FBP1 FBXL6
FBXO6 FCGR2B FDXACB1 FEZF1 FGD5 FGL2 FMOD FNDC4 FOLR2 FOXRED2 FREM2 FRMD3 FUCA2 FUT1 GAB2 GABRB2 GAL3ST1 GALK1 GALNT18 GANC GAREM2 GAS2L3 GCKR GDAP2 GDF9
GEMIN2 GGCX GGT5 GGT7 GHR GHSR GLIPR1 GLIPR2 GLT8D2 GLYCTK GNB5 GON4L GPC1 GPHB5 GPR155 GPR83 GPSM3 GPX7 GRAMD1C GRAMD4 GRAP2 GRB10 GRHPR GRK5 GRM1
GSE1 GSS GTF2IRD1 GTPBP2 GULP1 GYS1 H2AC20 HAO2 HAS1 HCN3 HDAC7 HEATR5A HEBP2 HECTD3 HELQ HEMK1 HEXD HEY2 HEYL HHEX HHIP HMG20A HMOX1 HOXB3 HOXD4
HPGD HPS1 HS6ST1 HSD11B1L HSD11B2 HSD17B1 HSPB8 HSPBAP1 HSPG2 HTRA3 HYKK I3LLG5_PIG I3LM43_PIG I3LND9_PIG IFFO2 IFI35 IFI44 IGFBP2 IGFBP6 IGSF8 IKZF2 IKZF4 IL17B IL17RA IL18BP
IL1R1 IL4R ILDR1 ILKAP IMPG1 INTS2 INTS5 INTS7 IPO13 IQSEC1 ISL1 ITGA5 ITGA9 ITGBL1 ITIH2 ITIH4 ITPRID1 JAK2 JCHAIN JPH1 JPH2 JUP K7GNK3_PIG K7GSB8_PIG KANK1
KANSL3 KCNG1 KCNG3 KCNIP1 KCNIP2 KCNJ2 KCNJ8 KCNN4 KCNQ5 KCTD12 KCTD17 KCTD6 KDELR3 KDM4A KDM8 KDR KHNYN KIAA0754 KIF7 KIFC1 KITLG KLF13 KLF6 KLHDC8A KLHL20
KLHL29 KLHL3 KLHL35 KLHL42 KMT2D KPNA5 KPTN KRTCAP3 KSR1 LAMB2 LCN15 LCN6 LDHD LDLRAD3 LHB-2 LHFPL4 LMO3 LMO7 LNX2 LOC100513346 LOC100514282 LOC100515551 LOC100515643 LOC100519177 LOC100521743
LOC100624152 LOC100737113 LOC102158088 LOC102161654 LOC102166000 LOC110259162 LOC641352 LPAR1 LPCAT1 LPCAT2 LPIN3 LRATD2 LRIG1 LRIG2 LRP10 LRP12 LRP2 LRR1 LRRC24 LRRC4 LRRC43 LRRK1 LRRK2 LRSAM1 LRTM2
LSM11 LSR LTA LTBP1 LTV1 LYSMD4 LYVE1 LZTR1 MAIP1 MAL2 MAMDC4 MAML3 MAP3K20 MAP3K9 MAP6 MAPDA MAPKAPK3 MARK1 MARVELD2 MBP MCM3 MCM9 MEGF11 MEGF8 MEOX2
MERTK METTL25 MEX3A MFAP3 MFNG MFSD8 MGAT4A MGAT4C MGAT5 MGLL MICU3 MIGA1 MIS18BP1 MLXIP MMP11 MMP14 MMP23 MMRN1 MRAS MREG MRM3 MSH2 MTARC1 MTHFD2 MTHFD2L
MTHFSD MTO1 MTSS1 MYADM MYCN MYCT1 MYD88 MYH14 MYO1D MYO1E MYO7A MYRIP NAAA NAGA NAPB NARS2 NCAM1 NCAPD3 NDOR1 NDUFAF6 NEBL NEDD4L NEK5 NEK7 NFX1
NHLRC2 NHSL3 NIP7 NKAIN1 NME4 NNAT NOC3L NOC4L NOL3 NOL6 NOTCH4 NOVA1 NOX3 NPAS2 NPR1 NPR2 NPY1R NR2C2AP NR2F1 NR3C1 NR4A1 NRAP NRF1 NRG3 NRXN2
NSF NSL1 NT5DC2 NT5DC3 NTM NUAK1 NUDT1 NUDT6 NUP210 NXN OAF OASL OBI1 OGDHL OGFRL1 OIP5 OLFML2A OLFML3 OMA1 OMD ORMDL3 OSBPL3 OSBPL6 OSGEPL1 OSMR
OTULINL P3H2 P4HA3 PACC1 PAFAH1B3 PAFAH2 PAK6 PANK1 PANX1 PAPPA PAPPA2 PAQR6 PAQR7 PARD6B PARD6G PARL PARM1 PARP12 PARVB PARVG PAX1 PCBP4 PCDH1 PCGF1 PCYOX1L
PDCD7 PDCL PDP2 PDSS1 PDSS2 PEAR1 PECR PENK PEX1 PEX5 PEX6 PFAS PFKP PGAP3 PGM3 PHACTR2 PHB1 PHF2 PHF23 PHLDA1 PI16 PIANP PIAS3 PIK3R5 PIKFYVE
PIP4K2A PIP4K2C PIP4P2 PKD2 PKDCC PKIA PLA1A PLA2G1B PLAG1 PLCB1 PLD5 PLEC PLEKHH2 PLEKHM3 PLPP6 PLS1 PLSCR4 PLXND1 PMPCB PNLIP POLE POLR1B POLR3GL POM121L2 PPARG
PPIP5K1 PPM1F PPM1L PPP1R13L PPP1R3C PPP2R5B PPRC1 PPWD1 PRKAA1 PRKCH PRKG1 PRR15 PRSS56 PRXL2C PSD PTCD2 PTGFRN PTPN12 PTPN23 PTPRC PTPRD PTPRJ PTPRK PTPRT PTPRU
PTRH1 PUS3 PVALB PWP2 PYROXD1 QTMAN RAB29 RAB34 RAB3D RABGGTA RAD52 RAD54L2 RANBP6 RAP1GAP RAPGEF2 RAPGEF4 RARRES2 RASAL1 RASL12 RBAK RCSD1 RERG REST RFLNB RGS4
RHBDF1 RHOBTB1 RHOJ RIMKLA RIMS1 RIMS2 RIN3 RIPK3 RIPOR1 RNF135 RNF152 RNFT2 RNLS RNPEPL1 ROBO4 RPAP1 RPUSD3 RSC1A1 RTN4IP1 RWDD3 SACK1D SALL2 SATB1 SBNO2 SCFD2
SCN8A SCRN2 SCUBE2 SCUBE3 SDC3 SDSL SEC31B SEC61A1 SEMA3C SENP5 SEPTIN11 SERINC2 SERPINA3-2 SERPINB1 SERPINB9 SERPINE1 SETD7 SETDB2 SFI1 SFT2D2 SFXN3 SFXN4 SFXN5 SGCD SGK3
SH2D3C SH3BP2 SH3GL2 SHISA2 SHISAL1 SHPRH SHQ1 SKIL SLC10A7 SLC12A7 SLC16A5 SLC19A1 SLC22A15 SLC24A1 SLC24A3 SLC25A21 SLC25A25 SLC25A27 SLC25A47 SLC28A2 SLC29A3 SLC2A13 SLC30A2 SLC35B1 SLC35B4
SLC35E2 SLC35F1 SLC38A12 SLC39A14 SLC43A2 SLC44A1 SLC45A2 SLC4A4 SLC61A1 SLC68A1 SLC75A1 SLC7A8 SLC8A1 SLC8A2 SLC9A9 SLCO2B1 SLPI SMAD3 SMAD6 SMAD7 SMARCC2 SMO SMOC1 SMUG1 SNAP91
SNX30 SNX33 SNX7 SOBP SOCS3 SOHLH1 SORBS1 SORCS2 SORCS3 SOX13 SOX17 SP4 SPDL1 SPG11 SPNS2 SPON1 SPP1 SPRED2 SPRTN SPRY2 SPTLC2 SRGAP2 SRRD SSH3 SSPN
SSTR1 STAM STARD3 STAT2 STC1 STK10 STX6 SULF1 SULF2 SUMF2 SV2B SYN2 SYNPO2 SYT9 TACO1 TAF8 TAL1 TANC1 TATDN2 TBC1D22B TBC1D2B TBC1D30 TBX15 TBX3 TCAP
TCF21 TDG TEFM TEK TELO2 TENT5A TENT5B TFR2 TGDS TGFBR1 TGFBRAP1 THAP3 THAP9 THBS2 THNSL2 THY1 TICRR TIMM29 TLE1 TLE2 TLE3 TLL2 TM7SF3 TMCC2 TMED8
TMEFF2 TMEM107 TMEM120B TMEM145 TMEM154 TMEM160 TMEM176A TMEM178B TMEM184A TMEM184B TMEM191C TMEM192 TMEM198 TMEM203 TMEM237 TMEM243 TMEM26 TMEM43 TMEM44 TMEM45B TMEM63B TMEM65 TMEM8B TMTC2 TMUB1
TNFAIP3 TNFRSF17 TNNI1 TNS1 TP53BP2 TRADD TRAF3IP2 TRERF1 TRIB1 TRIM23 TRIM32 TRIM35 TRIM4 TRIM47 TRIM68 TRIO TRMT10B TRPM6 TRUB1 TRUB2 TSHZ1 TSKU TSPAN9 TTC14 TTC33
TTI1 TTL TTPAL TTR TUBGCP4 TUBGCP5 TWF2 TXNRD2 UBA6 UBE4B UBR2 UCP2 UHMK1 UOX UPB1 URB2 USP35 USP36 USP40 USP45 USP49 UST VAC14 VARS2 VIPR1
VIPR2 VSIG10 VSIR VTA1 VWA1 VWA2 VWA5A WDR25 WDR4 WDR54 WDR59 WDR90 WEE2 WHAMM WIPF1 WNK2 WRAP53 WRN WWC1 WWTR1 XIRP2 XPNPEP3 ZBTB16 ZBTB2 ZBTB22
ZBTB47 ZBTB7A ZCCHC24 ZDHHC17 ZDHHC23 ZFHX2 ZFHX4 ZFP14 ZFP30 ZFP69B ZFPM2 ZFYVE26 ZKSCAN4 ZKSCAN8 ZNF142 ZNF184 ZNF202 ZNF235 ZNF268 ZNF287 ZNF335 ZNF34 ZNF385D ZNF398 ZNF462
ZNF48 ZNF516 ZNF518B ZNF521 ZNF572 ZNF641 ZNF689 ZNF703 ZNF713 ZNF777 ZNF787 ZNF862 ZSCAN26

Genes annotated directly: confidence 1, Array (1424):
A0A286ZW56_PIG, A0A287AX26_PIG, A0A287B5P1_PIG, A0A287B5Q2_PIG, A0A287B6P1_PIG, A0A5G2QB68_PIG, A0A5G2QGQ9_PIG, A0A5G2QZ01_PIG, A0A5G2R0J5_PIG, A0A5G2RFA1_PIG, A0A5G2RHI4_PIG, A1BG, ABCA1, ABCA6, ABCA9, ABCC10, ABCC2, ABCC3, ABCC9, ABCG5, ABI3BP, ACE2, ACKR5, ACOT9, ACP5,
ACSM5, ADAM11, ADAM12, ADAM22, ADAM8, ADAMTS10, ADAMTS12, ADAMTS13, ADAMTS19, ADAMTS2, ADAMTS5, ADAMTSL3, ADAP1, ADCY5, ADCY6, ADD2, ADGRB2, ADGRG5, ADGRG6, ADGRL3, ADORA2A, ADRA1B, ADRA2A, ADRA2B, ADRB1,
AHNAK2, AHSG, AIFM1, AK4, AKAP17B, ALDH1L1, ALDH5A1, ALG13, ALKBH4, ALOX5, ALPK1, AMBP, AMELX, AMER1, AMIGO1, AMMECR1, AMOT, AMT, ANGPT4, ANK1, ANK2, ANKRD34C, ANKS6, ANOS1-2, AOC1,
AP1S2, APAF1, APCDD1L, APEX2, APOA4, APOO, AQP5, AQP8, AR, ARHGAP45, ARHGAP6, ARHGEF16, ARHGEF6, ARK2C, ARMCX2, ARNT2, ART1, ART4, ASAP3, ASCL4, ASPNAT, ATF3, ATOH8, ATP2B3, ATP4B,
ATP6V0A4, ATP7A, ATP8B1, ATXN1L, B3GAT1, BACE1, BACE2, BACH2, BAIAP2L2, BBC3, BCAP31, BCAS4, BCL11A, BCL11B, BCL6B, BCLAF3, BCOR, BCORL1, BEX3, BHLHA9, BHLHE41, BICD1, BICD2, BMP3, BMP6,
BOK, BPIFA1, BPIFB2, BRICD5, BRINP2, BTBD17, BTBD19, BTD, C11orf52, C14H10orf120, C1QB, C1RL, C2CD2, C3orf18, CA10, CA11, CACNA1D, CACNA1E, CACNA1I, CACNB3, CACNG4, CACNG5, CACNG6, CACNG8, CADM2,
CADM3, CALCR, CALY, CAPZA2, CASP8AP2, CASR, CASS4, CASZ1, CAVIN4, CCBE1, CCDC120, CCDC160, CCDC80, CCDC97, CCL11, CCL17, CCN4, CCNQ, CCRL2, CCSAP, CD22, CD248, CD276, CD36, CD3D,
CD3G, CD69, CD79A, CD79B, CD84, CD86, CD8A, CD99L2, CDH18, CDH2, CDH6, CDKN1A, CDKN2B, CEACAM16, CEBPA, CELF4, CELSR1, CENPA, CENPI, CFP, CHAD, CHIC1, CHM, CHRD, CHRDL1,
CHST2, CHST3, CIART, CIDEB, CIDEC, CIITA, CISH, CITED4, CLC, CLCF1, CLCN5, CLDN1, CLDN17, CLDN18, CLDN23, CLEC18, CLEC19A, CLIP2, CLMB, CMKLR1, CNIH3, CNRIP1, CNTFR, CNTN4, CNTNAP5,
COL11A2, COL13A1, COL21A1, COL2A1, COL4A4, COL4A6, COL8A1, COL8A2, COLEC10, COLGALT2, COMTD1, CORO1A, CORO6, COX10, CPA2, CPSF4, CRB2, CRHR1, CRYBB2, CRYBB3, CRYGN, CSF1, CSF2, CSF2RB, CSF3R,
CSPG4, CSRNP3, CT55, CTF1, CTNND2, CTPS2, CTRB2, CTRL, CUL7, CYBB, CYLC1, CYP21A1, CYP2A19, CYP2J34, CYP4A24, CYP7B1, CYSLTR1, CYTH4, DACT2, DAGLA, DARS2, DBNDD1, DBP, DCHS1, DCLK2,
DCLRE1A, DCT, DCX, DDR2, DDX53, DDX60, DENND11, DENND2C, DENND2D, DGKQ, DIO2, DIPK2B, DISP2, DISP3, DKK2, DLC1, DLEU7, DLGAP2, DLK2, DLL1, DMPK, DNASE1L1, DOC2A, DOCK10, DOCK11,
DOCK8, DOK1, DOK5, DPEP1, DPH1, DPP10, DPP4, DRAXIN, DRD2, DRP2, DSG1, DSP, DTX3, DUOX1, DUOX2, DUSP12, DUSP2, DUSP21, DUSP26, DYNLT3, E2F3, EBF3, EBP, EDA, EDAR,
EDARADD, EDNRB, EEF1AKMT3, EEIG2, EFNA5, EFS, EGFR, EGLN3, EIF1AD, EIF1AY, ELF4, ELP5, EMID1, EMILIN3, EMP3, EMX2, EN2, ENDOD1, ENTREP3, EPHA5, EPHB2, EPHB3, ERBB3, ERFE, ERMAP,
ESPNL, EXO5, EXOC3L2, EXOG, EYA1, F13A1, F1RF63_PIG, F1RI37_PIG, F1RIK6_PIG, F1RQ46_PIG, F1RXG7_PIG, F1RXJ3_PIG, F1S6W1_PIG, F1S7L1_PIG, F1S975_PIG, F1SP87_PIG, F1SUX2_PIG, F8, F8A1, FAM171A2, FAM177B, FAM185A, FAM199X, FAM234B, FAM3A,
FANCG, FARP1, FAT3, FATE1, FBXL18, FBXO17, FBXO32, FCGBP, FCN1, FCN2, FCSK, FGD1, FGD3, FGD6, FGF12, FGF2, FGF23, FGF8, FGFR3, FGG, FGR, FHL3, FICD, FIGLA, FILIP1L,
FJX1, FLRT2, FLT3, FLVCR1, FMR1, FN1, FOXD4, FOXE3, FOXF2, FOXI2, FOXL1, FOXN4, FOXO4, FOXP2, FOXP3, FOXQ1, FRAS1, FRMD4B, FRMPD2, FSCN1, FTCD, FTSJ1, FUNDC1, FUT9, FXYD2,
FXYD3, FXYD5, FZD10, FZD5, FZD7, GALNT9, GALP, GALR3, GAN, GATA3, GATA5, GDF11, GDPD5, GFAP, GFI1B, GFRA1, GFRA4, GHRHR, GIGYF1, GK, GLA, GLI1, GLI2, GNB1L, GNL3L,
GP1BB, GP2, GPC4, GPC6, GPER1, GPR137B, GPR158, GPR173, GPR180, GPR52, GPR75, GPRASP2, GPRC5C, GPRIN1, GRAMD2A, GREB1, GRID2, GRIFIN, GRIK3, GRIN2C, GRIN3A, GRIPAP1, GRK7, GRM7, GRP,
GRTP1, GSG1L, GSPT2, GUCA2B, GUCY1A1, GUCY1B1, GUCY2D, GYPC, GZMB, GZMM, H2AW, HAMP, HAND1, HAND2, HAVCR1, HAX1, HCCS, HCRT, HELB, HES7, HGF, HIP1R, HIVEP2, HLF, HMGB3,
HMGCLL1, HMX1, HMX2, HMX3, HNF1A, HNF4A, HOXA2, HOXA4, HOXB5, HOXB6, HOXC13, HOXD10, HOXD3, HPD, HPRT1, HR, HS1BP3, HS6ST2, HSD17B10, HSPA12A, HTR7, I3L7K4_PIG, I3L9Z6_PIG, I3LQ36_PIG, IFIT2,
IGF2BP1, IGFALS, IGSF1, IHH, IKBIP, IKBKE, IL12A, IL13RA1, IL17F, IL18R1, IL25, INF2, INKA2, INPP4B, INPP5J, INS, INSYN2A, INTS6L, IQSEC3, IRAG1, IRS1, ISG15, ISLR, ISM1, ISM2,
ITGA2, ITGA3, ITGA8, ITGB2, IYD, K7GKB8_PIG, K7GLM8_PIG, K7GRN6_PIG, KCNC2, KCNC3, KCNC4, KCND2, KCND3, KCNE5, KCNG2, KCNJ11, KCNJ3, KCNK12, KCNK15, KCNMB1, KCNN3, KCNQ4, KCP, KCTD3, KIAA1958,
KIAA2012, KIF3C, KIF4A, KLF1, KLHDC7A, KLHDC7B, KLHL14, KLHL22, KLK1, KNDC1, KRT10, KRT15, KRT18, KRT25, KRT75, LAS1L, LBP, LCAT, LDLRAD1, LDLRAD2, LGALS7, LGI3, LHFPL1, LHFPL7, LIF,
LIMD1, LINGO1, LIPH, LIPT2, LMTK1, LOC100124654, LOC100152206, LOC100152710, LOC100152940, LOC100153240, LOC100153340, LOC100153366, LOC100153468, LOC100153719, LOC100154042, LOC100154128, LOC100154182, LOC100154757, LOC100154979, LOC100155572, LOC100156062, LOC100156664, LOC100156740, LOC100156766, LOC100157018,
LOC100157785, LOC100157955, LOC100157987, LOC100158011, LOC100510975, LOC100512174, LOC100512210, LOC100512549, LOC100513259, LOC100513517, LOC100513868, LOC100514860, LOC100514909, LOC100515837, LOC100516511, LOC100516631, LOC100516891, LOC100518330, LOC100519506, LOC100520042, LOC100520329, LOC100520991, LOC100520992, LOC100521140, LOC100521562,
LOC100521688, LOC100521877, LOC100522225, LOC100522263, LOC100522569, LOC100523079, LOC100524508, LOC100524855, LOC100622424, LOC100623255, LOC100623999, LOC100624086, LOC100624131, LOC100624149, LOC100625810, LOC100626318, LOC100627167, LOC100736607, LOC100736743, LOC100737060, LOC100737912, LOC100738412, LOC100738739, LOC102158693, LOC102164547,
LOC102165149, LOC106504189, LOC106506965, LOC110255204, LOC110255217, LOC110255374, LOC110257935, LOC110258131, LOC110258620, LOC110258642, LOC110259001, LOC110259080, LOC110259104, LOC396787, LONRF3, LOXL2, LOXL4, LPAR4, LRCH1, LRCH2, LRIG3, LRRC32, LRRC3C, LRRN4, LRRTM3,
LRWD1, LSMEM2, LTBP2, LYN, LZTS1, MADCAM1, MAFF, MAGEB18, MAGI2, MAML2, MAMLD1, MAN1A1, MAP3K13, MAP7D3, MAPK4, MARVELD3, MAST4, MBTPS2, MC3R, MCCD1, MCF2, MCHR1, MDFI, MDGA1, MDGA2,
MECOM, MECP2, MED14, MED23, MED24, MEGF6, MEOX1, MEPCE, MET, METTL16, METTL24, MFSD6, MGAM2, MGAT5B, MIA, MICALL2, MID1IP1, MINAR1, MIR100, MIR105-1, MIR107, MIR1224, MIR124A-2, MIR1285, MIR130B,
MIR133B, MIR146B, MIR149, MIR181A-1, MIR181B-2, MIR181C, MIR182, MIR185, MIR187, MIR192, MIR195, MIR205, MIR210, MIR212, MIR214, MIR218-1, MIR23A, MIR23B, MIR27A, MIR30D, MIR320, MIR324, MIR326, MIR338, MIR342,
MIR34A, MIR383, MIR411, MIR503, MIR504, MIR505, MIR615, MIR7-2, MIR874, MIR9-1, MIR935, MIR95, MIR98, MIRLET7A-1, MITF, MMGT1, MMP15, MMP16, MMP24, MMS22L, MNDA, MNX1, MOGAT2, MOSPD1, MOSPD2,
MPPE1, MPZL3, MR1, MRC2, MROH6, MSANTD2, MSC, MSH5, MSS51, MST1R, MSX1, MTCP1, MTM1, MTMR1, MTMR11, MX1, MYH1, MYO1G, MYT1L, NAA10, NAALADL2, NAB2, NALF2, NANOG, NANOS1,
NAV3, NBEAL1, NBEAL2, NCBP2L, NCCRP1, NCF1, NCKAP5, NCKIPSD, NCMAP, NCS1, NDEL1, NDUFB11, NECTIN1, NEDD9, NEFH, NEGR1, NEMP2, NES, NEURL1B, NEXMIF, NFASC, NFATC2, NFKB1, NFKBIZ, NGB,
NGFR, NHLH2, NHS, NHSL2, NIN, NIPAL1, NIPAL4, NKAP, NKD1, NKX2-1, NKX2-4, NKX2-8, NLGN1, NLN, NLRC3, NLRC5, NLRP12, NLRP7, NMT2, NMUR1, NOL12, NOS2, NPAS3, NPFF, NPHP3,
NPL, NPPC, NPTX2, NPTXR, NPW, NR1D1, NR1I2, NR4A3, NRIP2, NRK, NRROS, NRSN2, NTN5, NUDCD1, NUGGC, NUP62CL, NWD2, OGT, OLIG1, ONECUT2, OPHN1, OPRK1, OR10A4, OR13G1, OR4K2,
OR51E2, OR6V1, ORAI2, OSCAR, OTOS, P2RY12, P3H3, PABIR2, PABPC1L, PABPN1L, PACSIN1, PAEP, PAG1, PAGE2B, PAK3, PALM2AKAP2, PAQR4, PARP4, PAX2, PCDH15, PCDH17, PCDH19, PCDH7, PCDH9, PCLO,
PCSK1N, PCSK5, PCYT1B, PDCD1LG2, PDE1B, PDE1C, PDE3A, PDE5A, PDE9A, PDGFRL, PDIA2, PDPN, PDYN, PDZD11, PDZRN3, PEG3, PELI2, PERM1, PFKFB1, PGLYRP1, PGLYRP4, PGM2, PHACTR3, PHETA1, PHETA2,
PHF10, PHF19, PHF8, PHKA1, PHYHD1, PHYKPL, PI15, PIEZO2, PIF1, PIGV, PIK3AP1, PILRA, PIM2, PIN1, PIP5KL1, PIR, PITX2, PITX3, PJA1, PKD2L1, PKIB, PKP1, PLA2G2C, PLA2G3, PLA2R1,
PLAGL1, PLCH2, PLD1, PLD2, PLEK2, PLEKHA6, PLEKHF1, PLEKHH1, PLEKHS1, PLIN1, PLP2, PLPP2, PLPP4, PLPP5, PLPP7, PLXDC1, PLXNA4, PLXNB1, PLXNB3, PNCK, PNOC, PNPLA4, POGLUT1, POLR1F, POLR2J,
PON2, POPDC3, POU2AF1, POU3F4, POU6F1, POU6F2, PPARA, PPARGC1A, PPEF1, PPP1R16B, PPP1R3D, PPP2R2C, PRAP1, PRDM1, PRDM12, PRDM15, PRDX4, PREX2, PRICKLE2, PRKAG3, PRKCE, PRKDC, PRLR, PROCR, PRPH,
PRRT1, PRRT2, PRRX1, PRSS12, PRSS16, PRSS22, PRSS36, PRSS45P, PTCRA, PTGER3, PTH2, PTH2R, PTPDC1, PTPN3, PTPRZ1, PXDN, PXMP4, PYROXD2, QPRT, QRFP, QRFPR, QRSL1, RAB15, RAB19, RAB27B,
RAB9A, RAC2, RADX, RAI2, RAP2C, RASD1, RASGEF1A, RASGRP3, RASSF10, RASSF4, RBM10, RBPMS2, RCAN2, REL, RELN, RELT, REM1, RENBP, REPS2, RET, RFLNA, RGS10, RGS16, RGS6, RHBDF2,
RHOH, RHOQ, RIBC1, RIMBP2, RINL, RIPK4, RLIM, RMI1, RMI2, RNF217, RNF222, RNF224, ROR1, RP1L1, RPE, RPL39, RPS6KA3, RPS6KA5, RRH, RSAD1, RSPO3, RTL1, RTN4R, RUMY1, RUNX3,
SACK1A, SACM1L, SAG, SAMD5, SARM1, SBSN, SCAI, SCARF2, SCART1, SCIN, SCML2, SCN3A, SCN4A, SCN5A, SCN9A, SCNN1A, SCRT1, SDK1, SDR9C7, SEMA3A, SEMA3G, SEMA4F, SERPINF1, SESTD1, SFRP2,
SFTA2, SGCA, SGPP2, SGSM1, SH2D4B, SH3KBP1, SHANK1, SHISA9, SIDT1, SIGIRR, SIGLEC5, SIM1, SIM2, SIX2, SLC10A3, SLC11A1, SLC12A9, SLC13A1, SLC14A1, SLC15A2, SLC16A13, SLC16A6, SLC18A2, SLC19A2, SLC1A3,
SLC22A3, SLC24A2, SLC25A43, SLC25A53, SLC26A1, SLC26A5, SLC26A7, SLC28A1, SLC2A10, SLC2A11, SLC2A4, SLC2A7, SLC35A2, SLC35E3, SLC35E4, SLC35F3, SLC35G1, SLC38A11, SLC45A1, SLC45A3, SLC47A2, SLC49A3, SLC5A2, SLC5A8, SLC5A9,
SLC60A1, SLC66A2, SLC6A17, SLC6A2, SLC7A2, SLC7A7, SLC7A9, SLC8B1, SLC9A1, SLIT2, SLITRK5, SMC1A, SMC2, SMPD3, SMS, SMYD1, SNAI2, SNORC, SNX18, SNX31, SOST, SOWAHB, SOX11, SOX21, SP6,
SP7, SP9, SPINK4, SPRY1, SPRYD4, SRCIN1, SRXN1, ssc-miR-1249, ssc-miR-139-5p, ssc-miR-155-3p, ssc-miR-199b-5p, ssc-miR-19b, ssc-miR-2366, ssc-miR-28-5p, ssc-miR-296-5p, ssc-miR-365-3p, ssc-miR-455-3p, ssc-miR-769-3p, ssc-miR-92a, SSR4, SSTR5, ST6GAL2, ST6GALNAC5, ST8SIA1, ST8SIA2,
STAB1, STEAP4, STK26, STK32C, STMN2, STOX1, STS-2, STXBP1, SUSD4, SUV39H1, SYBU, SYNC, SYNDIG1, SYNDIG1L, SYNE3, SYNE4, SYNGR3, SYNPO2L, SYT1, SYT10, SYT11, SYT12, TACR3, TAF7L, TAFA3,
TAMALIN, TAP1, TAPBPL, TBC1D16, TBC1D8B, TBX19, TBX4, TBXAS1, TCEAL4, TCEANC, TCF15, TCHHL1, TDH, TEAD3, TEAD4, TENM1, TENM3, TENT5D, TEP1, TET3, TFCP2L1, TFE3, TFEB, TGM3, TGS1,
THBD, THBS1, THRB, THSD7A, TIMM8A, TIMP1, TIPE3, TKTL2, TLCD3B, TLDC2, TLNRD1, TLR2, TLR4, TLR5, TLR8, TLR9, TM4SF20, TM6SF1, TMEM132B, TMEM140, TMEM151B, TMEM167B, TMEM185A, TMEM201, TMEM204,
TMEM213, TMEM229B, TMEM255A, TMEM255B, TMEM268, TMEM37, TMEM62, TMEM63A, TMEM68, TMLHE, TMTC1, TNC, TNFRSF11A, TNFRSF12A, TNFRSF18, TNIP3, TOR4A, TOX3, TP23, TPBG, TPPP, TRAF1, TRAF4, TRAF5, TRAF7,
TRAPPC2B, TRARG1, TREM1, TRIM15, TRIM25, TRMT9B, TRPC4, TRPS1, TSPAN6, TSPAN7, TSPO2, TTC24, TTC31, TTC9B, TTF2, TUB, TUBB1, TUBB2B, TXLNB, TXLNG, UBASH3B, UBE2A, UBE2QL1, UGCG, UHRF2,
UNC119, UNC45B, UNC80, UPRT, UPTI, USP11, UTS2, UXT, VAMP1, VANGL1, VANGL2, VASH1, VAT1L, VAX1, VBP1, VCAN, VDR, VENTX, VIL1, VMA21, VSIG4, VSTM2A, VTN, VWA5B2, WDR13,
WFDC5, WFIKKN2, WNT1, WNT10B, WNT2B, WNT4, WNT5B, WNT7A, WNT9B, XIAP, XK, XKR4, XKR6, XRCC3, XYLT1, ZBP1, ZBTB26, ZBTB33, ZBTB6, ZBTB7C, ZBTB8A, ZDHHC14, ZDHHC9, ZFP92, ZIC3,
ZMAT1, ZMAT3, ZNF18, ZNF182, ZNF215, ZNF280C, ZNF362, ZNF365, ZNF385A, ZNF423, ZNF449, ZNF467, ZNF514, ZNF536, ZNF582, ZNF648, ZNF674, ZNF697, ZNF70, ZNF711, ZNF75D, ZNF79, ZNF792, ZNF831

Genes annotated directly: confidence 0, Array; FAANG (532):
A0A286ZU60_PIG, AARS2, ABCA12, ABCA4, ABHD3, ABRACL, ACAP3, ACP3, ACTN2, ACTR5, ADA, ADAM15, ADAM23, ADARB2, ADCK2, ADCY2, ADCYAP1, ALDH1B1, ALG14, ALOX12B, AMDHD1, AMN, AMOTL2, ANKRD33B, ANKS1B,
ANKUB1, APBA1, APBA2, APOA2, APOF-2, AQP3, ARHGAP11A, ARHGAP15, ARHGAP25, ARHGAP27, ARHGAP44, ARHGDIB, ARHGEF1, ARHGEF10L, ARHGEF33, ARL6IP4, ARPP21, ASTN2, ATAD3A, B3GALT1, B9D2, BAIAP3, BAMBI, BARX2, BCAR3,
BCL7A, BCO2, BFSP1, BGLAP, BNIPL, BPI, BRAT1, BRINP3, BRMS1L, BSN, C14orf93, C6, C8G, C8H4orf50, CACNB1, CADPS2, CAPN1, CAPN9, CASQ1, CBX2, CBX8, CCDC162P, CCDC166, CCDC51, CCL27,
CCN3, CCNO, CD14, CD200R1, CD27, CD80, CDC123, CDH4, CDK15, CDKL1, CDT1, CELA1, CEP170B, CHAC2, CHADL, CHRNA3, CHST12, CILP, CKAP4, CLSTN2, CLVS2, COL28A1, CPOX, CPS1, CRACDL,
CRIP3, CROCC, CRPPA, CRYGS, CSAD, CSGALNACT1, CSMD3, CTSL, CXCL10, CYB561D1, CYB561D2, CYP26B1, CYP2C293, CYP2C33, CYTIP, DAPK1, DAPP1, DCLRE1C, DDX11, DENND4B, DEPDC1B, DHH, DISC1, DLG2, DLL4,
DMAC2L, DMP1, DMRTA1, DNAJC12, DNTT, DOCK4, DPEP2, DPH6, DPY19L4, DUSP19, E2F7, EDN1, ELP6, ELSPBP1, EMILIN2, EML2, EOGT, EPHA2, ERBB2, ERMARD, EVC, EVI2B, EXOSC5, F1SNW5_PIG, FAM110B,
FAM162B, FAM20C, FAM237A-2, FANCL, FARP2, FASLG, FBXO25, FBXO48, FBXO5, FLNC, FOXA1, FOXH1, FOXR1, FZD6, GALE, GAR1, GAS2, GASK1B, GAST, GATA2, GATB, GCK, GCM1, GEM, GIMAP6,
GJA9, GLP1R, GLP2R, GLRB, GMPR, GNG14, GNG8, GRIA1, GZMK, HAGHL, HAVCR2, HCN1, HCRTR1, HDHD5, HEATR9, HEMK2, HES6, HEY1, HK3, HNMT, HS3ST3A1, HSD17B7, I3LFU3_PIG, ICAM3, IFNAR2,
IGFBPL1, IL17RC, IL1B, IL31RA, IMPDH1, INMT, INSYN1, INTS11, IRF1, IRF8, ITGAL, ITGAM, ITGB4, KAZALD1, KBTBD3, KCNC1, KCNH3, KCNJ16, KCNJ4, KCNS3, KCNT1, KCTD18, KDF1, KIAA0319, KIAA1549L,
KIF18B, KL, KLF9, KLHL8, KLKB1, KLRG2, KYAT1, LAMB3, LAPTM5, LARP6, LCN2, LFNG, LHX1, LNP1, LNX1, LOC100152428, LOC100155738, LOC100511891, LOC100514009, LOC100516084, LOC100518305, LOC100620532, LOC100736951, LOC102162791, LOC106504545,
LOX, LOXL1, LRFN2, LRP3, LY75, LYSMD1, LZTS3, MAP3K14, MCAM, MDFIC, ME1, MEAK7, METRNL, MGARP, MIGA2, MITD1, MKRN2OS, MKS1, MLKL, MLXIPL, MMACHC, MMP13, MMP19, MOCS1, MON1B,
MPP2, MRPL36, MSANTD1, MSR1, MTCL1, MTFMT, MTFP1, MUC20, MUTYH, MYH7, MYH7B, MYO19, MYO3A, MYOZ2, N4BP2L2, NAGLU, NAGPA, NALF1, NAPSA, NCF4, NEU3, NEXN, NINL, NMNAT1, NOCT,
NOP9, NOS1AP, NOSTRIN, NOXO1, NPM2, NRDE2, NRXN3, NTF4, NUDT13, NUDT14, NXPH2, OCIAD2, ONECUT1, OR2S2, OR6N2, OR6T1, OSBPL7, OTOGL, OVGP1, PAH, PANX2, PARPBP, PAX5, PDGFB, PEX5L,
PGBD5, PHF21B, PHLDA2, PHLDB2, PIK3R6, PJVK, PKD1, PLA2G4A, PLAU, PLCD3, PLCL1, PLCXD3, PLEKHG4, PLEKHO2, PML, PNMA8A, PNPO, POGLUT3, POLM, POLR1C, POP5, POSTN, POU2AF3, POU3F1, POU5F1,
PPFIBP2, PPM1M, PRDM14, PRR5, PRRC1, PTCD1, PTGR1, PTH1R, PUS7L, QPCT, QTGAL, RAB20, RABEP2, RAMP1, RASA3, RASEF, RASL11A, RBFA, RBP1, RELB, RFTN1, RGL3, RGS1, RGS3, RGS7,
RHBDL1, RHBDL3, RIPOR3, RLBP1, RNASE12, RNF183, RPE65, RPS6KA1, RRP12, S100A6, SALL3, SARS2, SAXO2, SBSPON, SCG3, SCN1B, SCTR, SCUBE1, SDS, SEMA3F, SEMA4A, SENP7, SEPTIN1, SEPTIN3, SERPINA1,
SERPINE3, SGCZ, SGIP1, SGO1, SGTB, SH2B2, SH2D2A, SH3RF3, SHB, SHROOM3, SIGLEC15, SIRT7, SKAP1, SLA-DMB, SLC16A4, SLC17A8, SLC18A1, SLC24A5, SLC27A4, SLC31A2, SLC35F2, SLC35H1, SLC37A2, SLC39A8, SLC44A3,
SLC4A10, SLC66A1, SLC67A2, SMPD1, SMPD5, SNAPC5, SNX16, SPACA6, ST3GAL4, ST6GALNAC6, STAC3, STK32B, STPG3, STRA6, STX4, STXBP6, SYK, SYN3, SYNM, SYTL3, TAF6L, TAFA1, TAGAP, TBPL2, TBX2,
TCF19, TCF7L1, TCL1A, TECPR1, TEDC2, TEN1, TGFB1, THBS3, THTPA, TIAM2, TIMELESS, TJAP1, TMCO4, TMEM130, TMEM139, TMEM182, TMEM196, TMEM220, TMEM223, TMEM63C, TMEM95, TNFAIP8, TNFSF15, TNXB, TP53I13,
TREX1, TRIM40, TRIP6, TRMT10C-2, TRMU, TSEN2, TSPAN1, TSPAN18, TSTD3, TUBD1, UBE2L6, UBE2O, UBIAD1, URGCP, USP18, USP43, UTF1, VASN, VAV2, VEGFC, VILL, VPS18, VSTM2L, WARS2, WDFY4,
WHRN, WNT5A, WNT8B, XYLT2, YME1L1, ZBTB12, ZBTB3, ZBTB49, ZBTB7B, ZBTB8B, ZDBF2, ZFAT, ZFP28, ZNF175, ZNF180, ZNF213, ZNF283, ZNF366, ZNF397, ZNF471, ZNF484, ZNF502, ZNF524, ZNF575, ZNF584,
ZNF622, ZNF668, ZNF783, ZNF786, ZRANB3, ZSCAN31, ZSCAN4

Genes annotated directly: confidence 1, Array; FAANG (2602):
IFT74, MPDU1, CACNA2D1, TNFRSF1A, GUF1, HDGF, PPP1R12C, CENPE, TARS1, ALG5, SLU7, SLC25A31, EED, SH3PXD2A, NIPAL3, PPP1R1A, SLC9A2, HYI, ATXN7L3, MFSD11, ACSS1, CEBPD, SORCS1, MTFR2, PITRM1,
ESRRG, RSPH14, XPOT, CCDC47, ORC5, MTUS1, DENND4A, RBM12B, DUSP16, IGDCC4, ODR4, SPSB4, ATOSB, FAR2, F12, ARL4D, A0A5G2R693_PIG, GNL1, ZNF583, INTS4, ASAP2, STOM, NOLC1, GATAD1, FBXO8,
TRDMT1, CREB3, TERF1, A0A5G2QE41_PIG, TNK2, LOC100512926, L3MBTL2, DNAJC27, EIF2B1, TTC21B, ABHD5, LRP11, GPRC5B, SPC25, PARN, HOPX, MRPL12, SYT2, RADIL, RAB3GAP2, GTF2A1, TBC1D13, RPP25L, USP37, ITGA1,
RTN4RL1, ANAPC5, ARMC1, RPRD1B, NAA30, IRF2, HPSE2, CRYBG1, CLASP2, ATP23, PUS7, VPS41, TTYH2, MYLIP, CREB1, NQO2, PACSIN2, ZNF24, CUL5, DCBLD2, KIF11, C1H15orf61, MINPP1, ORAI1, POLG,
TKT, CEBPG, IARS2, SH2B1, TLN2, CABLES1, C8orf34, NFYB, SLC22A14, FAM117A, PRCC, TOE1, FOXN2, NUDT17, RRN3, GCC1, DSCAM, CCM2, PAK1IP1, ABR, ANKRD11, BMP1, PRIM2, RECQL5, RDH14

Identifier: BTO:0001363
Parent terms: is a male reproductive gland; is a gonad; is a internal male genital organ
